# BL1869 (TRIP4)

Organism: Homo sapiens
Source: Harmonizome dataset NURSA Protein Complexes
Set type: protein complex
Association: protein-protein complex associations by identification of protein in complex recovered using IP-MS
Measurement: protein complex by immuno-precipitation followed by mass spectrometry

Genes (340):
DDX52, HOOK3, NUP214, NIBAN2, RANGAP1, ACTB, SAMHD1, RBM14, YWHAE, LDLRAP1, MTHFR, GON4L, WTAP, KPNA6, WRNIP1, RAB33B, LRRC8B, ALDOA, FIP1L1, IQGAP1, CHD4, LMNA, ACTG1, PDXDC1, RPL3,
HSP90AB1, TUBB6, RPA2, PYCR2, LGALS7, HSP90B1, DNTTIP1, EIF3F, PRDX2, CKAP5, CLASP2, EIF3K, ARFGAP3, EPRS1, HSPA5, YWHAG, CHD8, VPS53, AHNAK, MKI67, PKP3, CNOT12, HDAC1, LRRC40, FLG2,
RBM25, HSPD1, NACA, PSME3, RPS27A, HSPA2, RCN1, PTBP1, KARS1, HNRNPH3, MATR3, TOP2A, HNRNPA2B1, PHGDH, U2AF1, MOB1A, TPR, DDX46, NUDC, SEC16A, EIF2S1, CA14, MAP4, BHLHE40, SRP68,
TPM3, RPL19, ALDH1L2, DNAJA1, RIC8A, MTA1, MAP2K7, RBM39, RFC4, CCAR2, DDX5, GATAD2B, PCBP1, EIF4E2, KPNB1, HNRNPD, RBMXL1, DDX39A, EEF2, EIF4A2, ANXA7, ORC6, TRRAP, XPO1, VPS52,
BACC1, RIF1, TPM4, HNRNPM, WNK1, S100A7, RANBP2, TUBB2A, TPI1, RPSA, TNFRSF17, DHX15, HSPA6, S100A9, RACGAP1, TUBB4B, SPTBN1, H1-1, SFPQ, RPL13A, NONO, MAD1L1, RFC2, ZNHIT6, HNRNPU,
KPNA1, DYNC1H1, NCBP1, COQ8A, YRDC, RIN1, NELFCD, PATL1, CDK9, NSUN5, ATG3, DMAP1, SMARCB1, HSPA9, CHERP, LARS1, SYMPK, TNPO2, PRPF8, CCT3, RABL3, DARS1, TAF10, PCBP2, POLR1E,
GTF3C5, FLYWCH2, MRE11, RPS3, EEF1B2, STK25, DHX9, RFC5, UBE2S, TUBB, DDIT4, TLN1, NPM1, ANXA1, CTNND1, CTTN, MRGBP, SRFBP1, DIAPH3, SCYL2, ANXA2, NR2F6, RRN3, RPS8, OXSR1,
FASN, HDLBP, HNRNPK, NUMA1, DCD, CNN2, PSMC5, FLNA, PARP1, INTS1, EEF1D, KIF23, GTF2I, GAPDH, TRIP13, TOP2B, LMNB1, RCOR1, TCP1, QKI, TARDBP, RPLP0, WDR5, RPS6, POLR3F,
ROCK1, PUF60, RPL7A, RGPD3, EIF4A1, KHDRBS1, MAPK8IP3, U2SURP, SF3B1, CNOT1, UBE2K, PNO1, HSPA1L, CHD3, GATAD2A, RFC3, CFAP20, TCOF1, HRNR, PRDX1, DAB2, GCN1, RFX5, CCT7, LDHA,
CSTA, ACTG2, EIF3E, KIF22, MYH9, RXRB, SET, EIF4G1, PTBP2, VIM, CSNK1A1, DDX17, MED30, ARHGEF2, ACTL6A, CAPG, NUP153, EEF1A1, MBD3, RPA1, HSP90AA1, RPL13, AHSA1, ORC4, RUVBL2,
ACTC1, RPS4Y1, CCT4, CPSF7, HNRNPR, COPG1, TKT, FABP5, RPL7, EEF1A2, TGIF1, EEF1G, UBA1, DIDO1, EIF4A3, MAGED2, FEN1, PRPF40A, DDX3Y, DYNC1LI2, TTK, RPS4X, ENO1, MDC1, MAP2K2,
HSPB1, RARS1, MED20, SEPTIN7, HNRNPH2, RERGL, CDKN2AIP, EP400, CNOT9, LYZ, HSPA1B, HNRNPLL, RPS2, CLASP1, NDRG1, GLB1L3, HNRNPA1, RPL6, RPRD2, CNKSR2, USO1, DNAH2, CCT6A, TUBA1C, NOP9,
ELAVL1, TMPO, CCT2, CDC42EP4, CNOT7, PLEC, PSMA5, TUBA1B, POLR1C, KIF5C, PABPC1, XRCC6, HSPA8, RPL4, DDX50, HNRNPC, YWHAB, SPTAN1, API5, HNRNPAB, PIAS2, SEPTIN9, SAR1B, TUBA3E, AP3M2,
PDCD6IP, SEPTIN10, RUVBL1, SEPTIN2, CSE1L, RAN, TCAF2, ATXN2L, TRUB1, RRM2, LSM12, AIP, U2AF2, MTA2, PRDX6
